microRNA set: Laryngeal carcinoma
Species: Mus musculus
Database: miEAA, MNDR precursor

microRNAs (2):
mmu-mir-203, mmu-mir-206
